GO0006790 sulfur compound metabolic process
Homo sapiens, miEAA, miRWalk GO mature

microRNAs (8):
hsa-miR-218-5p, hsa-miR-92a-3p, hsa-miR-335-5p, hsa-miR-26b-5p, hsa-miR-124-3p, hsa-miR-98-5p, hsa-let-7c-5p, hsa-miR-122-5p
